Relations of Homo sapiens RAI2 in MSigDB transcription factor motif sets, through Pathway Commons

RAI2 has its expression controlled by NFIL3; ONECUT1; PITX2; SRF.